Renal angiomyolipoma
Homo sapiens, Human Phenotype Ontology gene annotations

A benign renal neoplasm composed of fat, vascular, and smooth muscle elements.

Identifier: HP:0006772
Synonyms: Angiomyolipoma; Kidney angiomyolipoma
Parent terms: is a Renal hamartoma

Genes with this phenotype in their diseases (6):
- MVK (mevalonate kinase): hyperimmunoglobulinemia D with periodic fever (OMIM:260920, 3/50)
- TSC1 (TSC complex subunit 1): Tuberous sclerosis complex (ORPHA:805, occasional); tuberous sclerosis 1 (OMIM:191100, 12/15); Lymphangioleiomyomatosis (ORPHA:538, frequent)
- CIROZ (ciliated left-right organizer protein containing ZP-N domains): visceral heterotaxy 14 (OMIM:621080, 1/1)
- CDKN1B (cyclin dependent kinase inhibitor 1B): multiple endocrine neoplasia type 4 (OMIM:610755); Multiple endocrine neoplasia type 4 (ORPHA:276152, frequent)
- TSC2 (TSC complex subunit 2): tuberous sclerosis 2 (OMIM:613254, 4/8); Tuberous sclerosis complex (ORPHA:805, occasional); Lymphangioleiomyomatosis (ORPHA:538, frequent)
- IFNG (interferon gamma): tuberous sclerosis 2 (OMIM:613254, 4/8); Tuberous sclerosis complex (ORPHA:805, occasional)
